GO term: lipoxin B4 biosynthetic process
Species: Homo sapiens
Database: Gene Ontology annotations
Description: The chemical reactions and pathways resulting in the formation of lipoxin B4. Lipoxin B4 is a C20 hydroxy fatty acid having (5S)-, (14R)- and (15S)-hydroxy groups as well as (6E)- (8Z)-, (10E)- and (12E)-double bonds.
Identifier: GO:2001306
Synonyms: lipoxin B4 anabolism; lipoxin B4 biosynthesis; lipoxin B4 formation; lipoxin B4 synthesis; LXB4 anabolism; LXB4 biosynthesis
Parent terms: is a unsaturated fatty acid biosynthetic process; is a long-chain fatty acid biosynthetic process; is a lipoxin biosynthetic process; is a lipoxin B4 metabolic process
Aspect: biological process
Evidence codes: IDA direct assay

Genes annotated directly (1):
- ALOX12 (arachidonate 12-lipoxygenase, 12S type): involved in, IDA PMID:8250832
